# microtubule

Organism: Homo sapiens
Source: Gene Ontology annotations
Aspect: cellular component
Evidence codes: IBA biological aspect of ancestor; IC inferred by curator; IDA direct assay; IEA electronic annotation; IMP mutant phenotype; IPI physical interaction; ISS sequence or structural similarity; NAS non-traceable author statement; TAS traceable author statement

Any of the long, generally straight, hollow tubes of internal diameter 12-15 nm and external diameter 24 nm found in a wide variety of eukaryotic cells; each consists (usually) of 13 protofilaments of polymeric tubulin, staggered in such a manner that the tubulin monomers are arranged in a helical pattern on the microtubular surface, and with the alpha/beta axes of the tubulin subunits parallel to the long axis of the tubule; exist in equilibrium with pool of tubulin monomers and can be rapidly assembled or disassembled in response to physiological stimuli; concerned with force generation, e.g. in the spindle.

Genes annotated directly (121):
- AKNA (AT-hook transcription factor): is active in, IBA | located in, ISS; IEA
- APC (APC regulator of Wnt signaling pathway): colocalizes with, IDA PMID:28057765
- ARHGEF2 (Rho/Rac guanine nucleotide exchange factor 2): located in, IDA PMID:21525035; IDA PMID:9857026
- BAG2 (BAG cochaperone 2): colocalizes with, IEA; ISS (part of hippocampal neuron; part of axon; part of hippocampal neuron; part of dendrite) PMID:19228967
- BCL2L11 (BCL2 like 11): colocalizes with, IDA PMID:21671007
- BEX4 (brain expressed X-linked 4): located in, IDA PMID:27512957
- CAMSAP1 (calmodulin regulated spectrin associated protein 1): located in, IDA PMID:19508979
- CASP1 (caspase 1): located in, NAS PMID:27911804
- CCDC66 (coiled-coil domain containing 66): is active in, IBA | located in, IDA PMID:28235840
- CCT2 (chaperonin containing TCP1 subunit 2): located in, IDA PMID:21525035
- CCT3 (chaperonin containing TCP1 subunit 3): located in, IDA PMID:21525035
- CCT4 (chaperonin containing TCP1 subunit 4): located in, IDA PMID:21525035
- CCT5 (chaperonin containing TCP1 subunit 5): located in, IDA PMID:21525035
- CCT6A (chaperonin containing TCP1 subunit 6A): located in, IDA PMID:21525035
- CCT7 (chaperonin containing TCP1 subunit 7): located in, IDA PMID:21525035
- CCT8 (chaperonin containing TCP1 subunit 8): located in, IDA PMID:21525035
- CDK2AP2 (cyclin dependent kinase 2 associated protein 2): is active in, IBA | located in, ISS
- CDK5 (cyclin dependent kinase 5): colocalizes with, ISS (part of brain)
- CDK5RAP2 (CDK5 regulatory subunit associated protein 2): located in, IDA PMID:19553473
- CDK5RAP3 (CDK5 regulatory subunit associated protein 3): colocalizes with, IDA PMID:23478299
- CENPE (centromere protein E): is active in, IBA | located in, IDA PMID:7889940
- CEP57 (centrosomal protein 57): located in, IDA PMID:12717444
- CFAP100 (cilia and flagella associated protein 100): located in, IDA PMID:37192300
- CLASP2 (cytoplasmic linker associated protein 2): colocalizes with, IDA (part of epithelial cell; adjacent to focal adhesion) PMID:24859005 | located in, IDA PMID:17543864; IDA PMID:20937854
- CLIP1 (CAP-Gly domain containing linker protein 1): located in, IMP PMID:19004523; ISS
- CNP (2',3'-cyclic nucleotide 3' phosphodiesterase): is active in, ISS (part of cell cortex) | located in, IDA PMID:21525035
- CRHBP (corticotropin releasing hormone binding protein): located in, ISS
- DCTN1 (dynactin subunit 1): located in, IDA PMID:21525035; IDA PMID:22777741; IDA PMID:25774020
- DLG1 (discs large MAGUK scaffold protein 1): located in, IDA (part of smooth muscle cell) PMID:21615688
- DNM1L (dynamin 1L): colocalizes with, IDA (part of foreskin fibroblast; existence overlaps vesicle transport along microtubule) PMID:9472031 | is active in, IBA | located in, IDA PMID:21525035
- DNM2 (dynamin 2): is active in, IBA | located in, IDA PMID:15731758; IDA PMID:21525035
- DPP9 (dipeptidyl peptidase 9): part of, IDA PMID:25486458
- DPYSL2 (dihydropyrimidinase like 2): colocalizes with, IDA PMID:20801876
- DRC4 (dynein regulatory complex subunit 4): is active in, IBA | located in, IDA PMID:10969087
- DYNC1H1 (dynein cytoplasmic 1 heavy chain 1): located in, IDA PMID:21525035
- DYNC1I2 (dynein cytoplasmic 1 intermediate chain 2): located in, IDA PMID:21525035
- DYNC1LI1 (dynein cytoplasmic 1 light intermediate chain 1): is active in, IC PMID:19229290
- DYNC2H1 (dynein cytoplasmic 2 heavy chain 1): located in, IDA PMID:21525035
- DYRK1A (dual specificity tyrosine phosphorylation regulated kinase 1A): colocalizes with, IPI with TUBA4A PMID:24327345
- EML1 (EMAP like 1): located in, IDA PMID:25740311
- EML4 (EMAP like 4): located in, IDA PMID:16890222; IDA PMID:31409757
- FGF13 (fibroblast growth factor 13): located in, ISS; IEA
- FHDC1 (FH2 domain containing 1): located in, IDA PMID:18815276; IEA
- FSD1 (fibronectin type III and SPRY domain containing 1): is active in, IBA | located in, IMP PMID:12154070; IMP PMID:12445389
- GAS2L1 (growth arrest specific 2 like 1): colocalizes with, IDA PMID:12584248
- GAS2L2 (growth arrest specific 2 like 2): colocalizes with, IDA PMID:12584248
- HDAC6 (histone deacetylase 6): located in, IDA PMID:12620231
- HSPH1 (heat shock protein family H (Hsp110) member 1): colocalizes with, IEA
- IQGAP1 (IQ motif containing GTPase activating protein 1): located in, IDA PMID:21525035; IEA
- IQGAP2 (IQ motif containing GTPase activating protein 2): located in, IDA PMID:21525035; IEA
- KATNAL1 (katanin catalytic subunit A1 like 1): located in, IDA PMID:26929214; IEA
- KATNAL2 (katanin catalytic subunit A1 like 2): located in, IDA PMID:26929214
- KATNB1 (katanin regulatory subunit B1): located in, IDA PMID:26929214
- KCNAB2 (potassium voltage-gated channel subfamily A regulatory beta subunit 2): colocalizes with, ISS
- KIF11 (kinesin family member 11): located in, IDA PMID:21525035
- KIF14 (kinesin family member 14): is active in, IBA | located in, IDA PMID:23209302
- KIF2A (kinesin family member 2A): colocalizes with, IDA PMID:26323690
- KIF9 (kinesin family member 9): is active in, IBA | located in, IDA (part of macrophage) PMID:21119006; IEA
- LRPPRC (leucine rich pentatricopeptide repeat containing): located in, IDA PMID:21525035
- LRRC49 (leucine rich repeat containing 49): is active in, IDA PMID:34782749 | located in, NAS PMID:35357568
- MACF1 (microtubule actin crosslinking factor 1): is active in, IBA | located in, IDA PMID:16076900; IEA
- MAP1B (microtubule associated protein 1B): is active in, IBA | located in, IEA; ISS (part of brain)
- MAP1S (microtubule associated protein 1S): is active in, IBA; IEA | located in, IDA PMID:15528209; IDA PMID:17658481; IDA PMID:18445686; IDA (part of neuron) PMID:22523538; 1 more
- MAP2K2 (mitogen-activated protein kinase kinase 2): located in, IDA (part of smooth muscle cell) PMID:21615688
- MAP3K11 (mitogen-activated protein kinase kinase kinase 11): located in, IDA PMID:12529434
- MAP4 (microtubule associated protein 4): is active in, IDA PMID:34782749
- MAP6 (microtubule associated protein 6): is active in, IBA | located in, IDA PMID:17210638; IEA
- MAP7D2 (MAP7 domain containing 2): located in, ISS; IEA
- MAPRE1 (microtubule associated protein RP/EB family member 1): is active in, IDA PMID:23001180 | located in, IDA PMID:10773885; IEA
- MAPRE2 (microtubule associated protein RP/EB family member 2): is active in, IEA
- MAPRE3 (microtubule associated protein RP/EB family member 3): colocalizes with, IEA
- MAPT (microtubule associated protein tau): colocalizes with, ISS (part of brain)
- MARK4 (microtubule affinity regulating kinase 4): is active in, ISS
- MATCAP1 (microtubule associated tyrosine carboxypeptidase 1): is active in, IDA PMID:35482892
- MEFV (MEFV innate immunity regulator, pyrin): located in, NAS PMID:27911804
- MID1 (midline 1): located in, IDA PMID:11806752; IEA
- MID2 (midline 2): colocalizes with, IDA PMID:10400986; IBA | located in, IDA PMID:11806752; IEA
- MTA1 (metastasis associated 1): located in, IDA PMID:24970816
- MTCL2 (microtubule crosslinking factor 2): is active in, IBA | located in, IDA PMID:33587225; IEA
- NAV3 (neuron navigator 3): located in, IDA PMID:38977784
- NDRG1 (N-myc downstream regulated 1): located in, IDA PMID:15247272
- NICN1 (nicolin 1, tubulin polyglutamylase complex subunit): located in, NAS PMID:35357568
- NIN (ninein): located in, ISS
- POLB (DNA polymerase beta): located in, IDA PMID:15725623
- PYCARD (PYD and CARD domain containing): located in, NAS PMID:27911804
- RADIL (Rap associating with DIL domain): is active in, IBA | located in, IDA PMID:23209302
- SARM1 (sterile alpha and TIR motif containing 1): located in, ISS; IEA
- SEPTIN9 (septin 9): located in, IDA PMID:15485874
- SHTN1 (shootin 1): located in, IDA PMID:23864681
- SIRT2 (sirtuin 2): located in, IDA PMID:12620231
- SPEF1 (sperm flagellar and cilia associated 1): located in, IDA PMID:31473225
- SYBU (syntabulin): colocalizes with, IDA PMID:15459722 | located in, IEA
- SYNJ1 (synaptojanin 1): colocalizes with, ISS (part of retina) PMID:9428629
- TBCC (tubulin folding cofactor C): located in, TAS PMID:8706133
- TBCD (tubulin folding cofactor D): located in, TAS PMID:8706133
- TBCE (tubulin folding cofactor E): located in, TAS PMID:8706133
- TCP1 (t-complex 1): located in, IDA PMID:21525035
- TCP11L1 (t-complex 11 like 1): located in, IDA PMID:21525035
- TOGARAM1 (TOG array regulator of axonemal microtubules 1): colocalizes with, ISS
- TPGS1 (tubulin polyglutamylase complex subunit 1): is active in, IDA PMID:34782749 | located in, NAS PMID:35357568
- TPGS2 (tubulin polyglutamylase complex subunit 2): is active in, IDA PMID:34782749 | located in, NAS PMID:35357568
- TPPP (tubulin polymerization promoting protein): colocalizes with, IDA PMID:18028908; IBA; IEA
- TPPP2 (tubulin polymerization promoting protein family member 2): colocalizes with, IBA
- TPPP3 (tubulin polymerization promoting protein family member 3): colocalizes with, IBA
- TRIM54 (tripartite motif containing 54): located in, NAS PMID:11243782
- TRIM55 (tripartite motif containing 55): located in, NAS PMID:11243782
- TRIM63 (tripartite motif containing 63): located in, NAS PMID:11243782
- TTLL1 (TTL family tubulin polyglutamylase complex subunit L1): is active in, IDA PMID:34782749 | located in, NAS PMID:35357568
- TUBA1A (tubulin alpha 1a): is active in, IBA | located in, TAS PMID:12090300; IDA PMID:21525035; IEA
- TUBA1B (tubulin alpha 1b): is active in, IBA | located in, TAS PMID:12090300; IDA PMID:21525035; IEA
- TUBA1C (tubulin alpha 1c): is active in, IBA | located in, TAS PMID:12090300; IEA
- TUBA4A (tubulin alpha 4a): is active in, IBA | located in, IDA PMID:21525035; IEA
- TUBB (tubulin beta class I): is active in, IBA | located in, TAS PMID:12090300; IDA PMID:21525035; IEA
- TUBB2A (tubulin beta 2A class IIa): is active in, IBA | located in, IDA PMID:21525035; IEA
- TUBB2B (tubulin beta 2B class IIb): is active in, IBA | located in, IDA PMID:21525035; IEA
- TUBB3 (tubulin beta 3 class III): is active in, IBA | located in, IDA PMID:21525035; IEA
- TUBB4A (tubulin beta 4A class IVa): is active in, IBA | located in, IDA PMID:21525035; IEA
- TUBB4B (tubulin beta 4B class IVb): is active in, IBA | located in, IDA PMID:21525035; IEA
- TUBB6 (tubulin beta 6 class V): is active in, IBA | located in, IDA PMID:21525035; IEA
- TUBG2 (tubulin gamma 2): located in, IDA PMID:21525035; IEA
- WDR47 (WD repeat domain 47): located in, IDA (part of neuron) PMID:22523538; IEA

Genes annotated directly: is active in, IBA (43):
- AKNAD1 (AKNA domain containing 1)
- DCDC2 (doublecortin domain containing 2)
- DCDC2B (doublecortin domain containing 2B)
- DCDC2C (doublecortin domain containing 2C)
- DNM1 (dynamin 1)
- DNM3 (dynamin 3)
- KIF12 (kinesin family member 12)
- KIF13A (kinesin family member 13A)
- KIF13B (kinesin family member 13B)
- KIF15 (kinesin family member 15)
- KIF16B (kinesin family member 16B)
- KIF17 (kinesin family member 17)
- KIF19 (kinesin family member 19)
- KIF1A (kinesin family member 1A)
- KIF1B (kinesin family member 1B)
- KIF1C (kinesin family member 1C)
- KIF20A (kinesin family member 20A)
- KIF20B (kinesin family member 20B)
- KIF21A (kinesin family member 21A)
- KIF21B (kinesin family member 21B)
- KIF22 (kinesin family member 22)
- KIF23 (kinesin family member 23)
- KIF24 (kinesin family member 24)
- KIF25 (kinesin family member 25)
- KIF27 (kinesin family member 27)
- KIF28P (kinesin family member 28, pseudogene)
- KIF2B (kinesin family member 2B)
- KIF2C (kinesin family member 2C)
- KIF3A (kinesin family member 3A)
- KIF3B (kinesin family member 3B)
- KIF3C (kinesin family member 3C)
- KIF5A (kinesin family member 5A)
- KIF5B (kinesin family member 5B)
- KIF5C (kinesin family member 5C)
- KIF6 (kinesin family member 6)
- KIF7 (kinesin family member 7)
- KIFC1 (kinesin family member C1)
- KIFC2 (kinesin family member C2)
- MTCL1 (microtubule crosslinking factor 1)
- MTCL3 (MTCL family member 3)
- MX1 (MX dynamin like GTPase 1)
- MX2 (MX dynamin like GTPase 2)
- OPA1 (OPA1 mitochondrial dynamin like GTPase)

Genes annotated directly: is active in, IBA | located in, IEA (12):
- MAP1A (microtubule associated protein 1A)
- MAP6D1 (MAP6 domain containing 1)
- TUBA3C (tubulin alpha 3c)
- TUBA3D (tubulin alpha 3d)
- TUBA3E (tubulin alpha 3e)
- TUBA8 (tubulin alpha 8)
- TUBAL3 (tubulin alpha like 3)
- TUBB1 (tubulin beta 1 class VI)
- TUBB8 (tubulin beta 8 class VIII)
- TUBB8B (tubulin beta 8B)
- TUBD1 (tubulin delta 1)
- TUBE1 (tubulin epsilon 1)

Genes annotated directly: located in, IEA (18):
TPX2, ASPM, EIF3A, SLC8A3, CAPN6, ATAT1, SPAST, DISC1, TUBA4B, CSPP1, MT3, TTL, TUBG1, DVL1, BAIAP2, NUSAP1, ARHGAP4, MAP2K1

Complexes and other annotated entities (2):
- Pyrin inflammasome: located in, NAS PMID:27911804
- Tubulin polyglutamylase complex: located in, NAS PMID:35357568

Further genes annotated to more specific terms (181):
ABRAXAS2, APC2, ARFGEF2, ARHGAP18, ARL3, ARL6, AURKA, AURKB, AURKC, BBLN, BCAS3, BCL10, BICD1, BIRC5, BOD1, CALM1, CALM2, CALM3, CAMSAP2, CAMSAP3, CCDC57, CCSAP, CDK1, CENPV, CEP162,
CEP295, CEP57L1, CFAP107, CFAP126, CFAP141, CFAP144, CFAP161, CFAP20, CFAP206, CFAP210, CFAP276, CFAP45, CFAP52, CFAP53, CFAP68, CFAP77, CFAP90, CFAP95, CFAP96, CHMP1A, CHMP1B, CHMP2A, CHMP2B, CHMP3, CHMP4A,
CHMP4B, CHMP4BP1, CHMP4C, CHMP5, CHMP6, CHMP7, CIMAP1D, CIMIP2A, CIMIP2B, CIMIP2C, CKAP5, CLASP1, CLIP2, CLIP3, CLIP4, CLMP, CLTA, CLTB, CLTC, CSNK1D, CUL3, CYLD, CYP2A6, DCXR, DST,
DUSP21, DYNC2LI1, DYNLT1, DYNLT3, EFCAB6, EFHB, EFHC1, EFHC2, EML3, ENKD1, ENKUR, FAM110A, FAM161A, FAM161B, GRAMD2B, GTSE1, HAUS1, HAUS2, HAUS3, HAUS4, HAUS5, HAUS6, HAUS7, HAUS8, HID1,
HNRNPU, IFT70A, IFT70B, KIF18A, KIF18B, KIF4A, KIFAP3, KLHL21, KLHL22, KNSTRN, KNTC1, MAP10, MAP9, MISP, MNS1, MTUS2, NCKAP5, NCKAP5L, NME7, NUMA1, PACRG, PAFAH1B1, PARP4, PDE4DIP, PIERCE1,
PIERCE2, PLK1, PRC1, PSRC1, RAB11A, RAB3D, REEP1, REEP2, REEP3, REEP4, RIBC1, RIBC2, RMDN1, RMDN2, RMDN3, SAA1, SAXO1, SAXO2, SAXO4, SCTR, SELENOS, SERP1, SKA1, SKA2, SKA3,
SLAIN1, SLAIN2, SNPH, SPACA9, SPAG5, SPAG8, SPMIP10, SPMIP11, SPMIP6, SPMIP8, SPMIP9, SRPRB, SVIL, TACC3, TBCB, TEKT1, TEKT2, TEKT3, TEKT4, TEKT5, TEKTIP1, TEKTL1, TMEM214, TOGARAM2, TPT1,
TRPV4, TUBGCP2, TUBGCP3, ZNF804A, ZW10, ZWILCH

Identifier: GO:0005874
Synonyms: microtubuli; microtubulus
Parent terms: is a polymeric cytoskeletal fiber; part of microtubule cytoskeleton
Child terms with annotated genes: spindle microtubule (90); nuclear microtubule (1); cytoplasmic microtubule (121); dendritic microtubule (3); microtubule end (35)
